Transcription factor: NFYB (nuclear transcription factor Y subunit beta)
Species: Homo sapiens
Database: ChEA3 tissue library, osteoblast
Content: genes co-expressed with the factor in samples of this tissue

Co-expressed genes (300):
POLR3GL, SNHG32, RP9P, RPL7, ZCCHC9, UQCRB, AGBL2, SYF2, SLC2A4, FSD2, RWDD1, ANKDD1A, RBIS, XPA, RPL26, RPL37, RP11-380D15.2, GTF2H5, PPIL3, NDUFAF8, FDX1, RPL36A, RAB13, RPL23, TATDN1,
COMMD6, ZCRB1, DNAJC19, MCMDC2, C1orf167, C22orf39, FOXA2, OR5BD1P, C1orf54, SMIM19, COX6C, DSCR4, NSA2, PIN4, IFTAP, RPL17, RP11-66N5.2, HMGB1P17, RPS27L, ZNF771, CXCR2, SCRT2, OARD1, HES2, METTL5,
ENY2, RPL11, KIAA1210, AC092933.4, ANAPC16, ZFAND1, BTBD17, LMOD3, PRAMEF33, MSANTD1, CDC26, TEX101, SMIM20, PCNPP2, CTRC, DEMA1, AAMDC, ATF1, CAMLG, ACYP2, ZNF3, OTOP2, RP11-820K3.3, BBIP1, ACSL6,
TSLIG1, SLC22A6, PTPN2, ZRSR2, OR4F17, C5orf63, GCNT1P5, PPCS, SREK1IP1, RP11-44M6.3, MTND2P12, AC093826.1, ITGA2B, EIF3E, RPL31, RP3-499B10.3, TRPM6, ACYP1, SPIB, HMGN5, DOCK8-AS1, LRAT, ATP5MJ, OLA1P2, ZNF599,
KGD4, RPS24, MITD1, OR7E156P, PROP1, YBEY, OR1I1, ATP5MK, SPATA31D4, NDUFB3, SUMO1, SEM1, TAAR4P, ZNG1B, WNT10A, RBM17, BPIFA2, RPS17, ATP5F1E, NDUFC1, ECEL1P1, SV2C, RP11-570L14.1, MOCS2, RPS27,
MRPS18C, RIDA, MTIF3, SF3B6, OR4C3, CIRSR, CDH12, MRPS14, PTCRA, HHATL, C9orf85, SCN10A, CCDC148, RP11-641C17.4, LINC02694, MS4A10, C9orf152, MED30, ATP5PF, LCN15, MLIP, TOMM7, CH17-124M20.1, SLIRP, GPM6A,
COX11, SIAE, RAB44, IGLV2-23, CCDC88B, RP11-398J16.1, KLK2, TCEAL4, LCN8, TCEAL3, RPS12, PAIP2B, RPS23, RP11-58E21.1, CETN3, RPAIN, CSKMT, KRT8P7, SH2D6, PET100, DNAJC21, C19orf81, NDUFS4, ADAMTS7P4, TZMP1,
IGKV1D-17, GGT2P, SNAPC5, GCHFR, CDKL1, VCF2, NENF, PTRHD1, CFAP68, BCAS2, LUC7L3, DRC8, KRT26, PDCD5, NUDCD2, RP11-434D2.9, SLCO1B1, ZNF157, TPT1, B3GALT1, TMBIM7P, ITGAE, LARP7, VIL1, MRPL13,
SSX2, USP17L6P, TPRKB, RP11-54C4.2, CWC27, RPL7P61, CA14, RP11-390M11.1, GKAP1, SELENOH, OR1D3P, OR2T35, SMIM30, ERN2, RPS27A, PRR23C, UGT2B27P, KBTBD12, HNRNPH3, C12orf57, MAGEA9B, SEC14L3, DBIL5P, POU2F3, CHCHD7,
CRIPT, LSM5, SMIM8, SRP19, SLC25A53, CDKN3, OR1E3, RP11-693I21.1, RPL19P18, SMIM10L1, RP11-229P13.2, BORCS7, MRPL32, RGS6, TUBA3C, RPS15A, IGHG1, TUBB8P4, KLK11, UQCR11, PTCH2, H2AC25, RP11-583F24.3, CICP11, EPS8L3,
SNRPE, RP1-101G11.2, OR1X1P, AC090498.1, RPL41, FKBP3, CNIH4, KNG1, RNASE8, ATP5IF1, RP11-613M5.2, MRPL33, SUB1, PRAP1, MORN2, SLC16A1P1, LGALS4, COA5, SIGLEC22P, ZNF354B, POLR2K, TMSB15B, GAGE12E, HMGN1, EEF1E1,
SVIP, RPS19, PDCD2, PKP4P1, MTRES1, KCNJ6, SERPINB10, SS18L2, METAP2, TARM1, MAGOH, TMEM78, AC109486.1, FCAMR, ZC3H8, HSPE1, CCDC25, RP11-33I11.3, PDLIM1P1, ITGB3BP, UPF3B, SERPINA2, SLC22A10, PYURF, NME7
